Organism: Homo sapiens
Source: Alliance of Genome Resources disease annotations
Evidence codes: IAGP association of genotype and phenotype

Associated genes (1):
- MCM8 (minichromosome maintenance 8 homologous recombination repair factor): implicated, IAGP

Disease: primary ovarian insufficiency 10
A primary ovarian insufficiency that is characterized by primary amenorrhea, hypergonadotropic ovarian insufficiency, and genomic instability in somatic cells and that has material basis in homozygous mutation in the MCM8 gene on chromosome 20p.
Identifier: DOID:0080867
Synonyms: MCM8-RELATED CONDITION; POF10; premature ovarian failure 10
Parent terms: is a autosomal recessive disease; is a primary ovarian insufficiency
